negative regulation of TORC1 signaling
Homo sapiens, Gene Ontology annotations

Any process that stops, prevents or reduces the frequency, rate or extent of TORC1 signaling.

Identifier: GO:1904262
Synonyms: down regulation of TORC1 signal transduction; down regulation of TORC1 signaling; down-regulation of TORC1 signal transduction; down-regulation of TORC1 signaling; downregulation of TORC1 signal transduction; downregulation of TORC1 signaling
Parent terms: is a negative regulation of TOR signaling; is a regulation of TORC1 signaling
Regulates: negatively regulates TORC1 signaling
Aspect: biological process
Evidence codes: IBA biological aspect of ancestor; IDA direct assay; IEA electronic annotation; IGI genetic interaction; IMP mutant phenotype; ISS sequence or structural similarity; NAS non-traceable author statement

Genes annotated directly (56):
- CASTOR3P (CASTOR family member 3, pseudogene): involved in, IBA
- SAR1B (secretion associated Ras related GTPase 1B): involved in, IMP PMID:34290409; IEA
- KPTN (kaptin, actin binding protein): involved in, IMP PMID:28199306; IBA
- CASTOR1 (cytosolic arginine sensor for mTORC1 subunit 1): involved in, IDA PMID:26972053; IMP PMID:26972053; IDA PMID:33594058; IBA; 1 more
- DEPTOR (DEP domain containing MTOR interacting protein): involved in, IDA PMID:22017875; IDA PMID:22017876; IDA PMID:22017877; IDA PMID:25936805; 6 more
- PRKAA2 (protein kinase AMP-activated catalytic subunit alpha 2): involved in, IDA (part of cellular response to glucose starvation) PMID:14651849; IDA PMID:18439900; IDA PMID:36732624; IDA PMID:37079666; 2 more
- NLK (nemo like kinase): involved in, IDA PMID:26588989
- SZT2 (SZT2 subunit of KICSTOR complex): involved in, IMP PMID:28199306; IMP PMID:28199315; IBA; IEA
- GABARAP (GABA type A receptor-associated protein): involved in, IDA PMID:34597140; IDA PMID:39423796
- UBE3A (ubiquitin protein ligase E3A): involved in, ISS; IEA; ISS PMID:30020076
- USP7 (ubiquitin specific peptidase 7): involved in, IDA PMID:35216969
- ATXN3L (ataxin 3 like): involved in, IBA
- VHL (von Hippel-Lindau tumor suppressor): involved in, IDA PMID:34290272
- SPAAR (small regulatory polypeptide of amino acid response): involved in, IMP PMID:28024296; IEA
- SESN3 (sestrin 3): involved in, IMP PMID:25263562; IBA; IEA
- PRKAA1 (protein kinase AMP-activated catalytic subunit alpha 1): involved in, IDA (part of cellular response to glucose starvation) PMID:14651849; IDA PMID:18439900; IDA PMID:36732624; IDA PMID:37079666; 2 more
- ITFG2 (integrin alpha FG-GAP repeat containing 2): involved in, IMP PMID:28199306; IBA
- PELI1 (pellino E3 ubiquitin protein ligase 1): involved in, IDA PMID:33215753
- SESN1 (sestrin 1): involved in, IMP PMID:18692468; IMP PMID:25263562; IBA; IEA
- YWHAZ (tyrosine 3-monooxygenase/tryptophan 5-monooxygenase activation protein zeta): involved in, IDA (part of cellular response to glucose starvation) PMID:18439900
- UBE2N (ubiquitin conjugating enzyme E2 N): involved in, IDA PMID:35927303
- ATM (ATM serine/threonine kinase): involved in, IMP (part of cellular response to nitrosative stress) PMID:23878245; IBA; IEA
- TSC1 (TSC complex subunit 1): involved in, IDA PMID:12172553; IDA PMID:12842888; IDA PMID:12906785; IDA PMID:24529379
- SAR1A (secretion associated Ras related GTPase 1A): involved in, IMP PMID:34290409; IEA
- SIRT1 (sirtuin 1): involved in, ISS; IEA
- UBE2D1 (ubiquitin conjugating enzyme E2 D1): involved in, IDA PMID:35927303
- NPRL3 (NPR3 like, GATOR1 complex subunit): involved in, NAS PMID:23723238; IDA PMID:29590090; IDA PMID:35338845; IBA
- STK11 (serine/threonine kinase 11): involved in, IMP (part of cellular response to nitrosative stress) PMID:23878245; ISS (part of cellular response to glucose starvation)
- KICS2 (KICSTOR subunit 2): involved in, IMP PMID:28199306; IBA
- TBC1D7 (TBC1 domain family member 7): involved in, IDA PMID:24529379
- YWHAG (tyrosine 3-monooxygenase/tryptophan 5-monooxygenase activation protein gamma): involved in, IDA (part of cellular response to glucose starvation) PMID:36732624
- WDR24 (WD repeat domain 24): involved in, NAS PMID:23723238
- MIOS (meiosis regulator for oocyte development): involved in, NAS PMID:23723238
- UBE2W (ubiquitin conjugating enzyme E2 W): involved in, IDA PMID:35927303
- PSENEN (presenilin enhancer, gamma-secretase subunit): involved in, ISS; IEA
- CASTOR2 (cytosolic arginine sensor for mTORC1 subunit 2): involved in, IDA PMID:26972053; IMP PMID:26972053; IBA; IEA
- OTUD7B (OTU deubiquitinase 7B): involved in, IDA PMID:28489822
- DEPDC5 (DEP domain containing 5, GATOR1 subcomplex subunit): involved in, NAS PMID:23723238; IMP PMID:25457612; IDA PMID:29590090; IMP PMID:29769719; 2 more
- NPRL2 (NPR2 like, GATOR1 complex subunit): involved in, NAS PMID:23723238; IDA PMID:29590090; IDA PMID:30651352; IDA PMID:35338845; 2 more
- RNF167 (ring finger protein 167): involved in, IDA PMID:35114100
- STING1 (stimulator of interferon response cGAMP interactor 1): involved in, IDA PMID:39423796; IDA PMID:39689715; IEA
- SEH1L (SEH1 like nucleoporin): involved in, NAS PMID:23723238
- TSC2 (TSC complex subunit 2): involved in, IDA PMID:12172553; IDA PMID:12842888; IDA PMID:12906785; IDA PMID:22819219; 4 more
- NPC1 (NPC intracellular cholesterol transporter 1): involved in, IDA PMID:28336668
- AXIN1 (axin 1): involved in, ISS (part of cellular response to glucose starvation)
- SESN2 (sestrin 2): involved in, IMP PMID:18692468; IMP PMID:24947615; IMP PMID:25263562; IMP PMID:25457612; 6 more
- MAPK3 (mitogen-activated protein kinase 3): involved in, IDA PMID:35216969
- TBK1 (TANK binding kinase 1): involved in, IDA PMID:31530866
- PRKACB (protein kinase cAMP-activated catalytic subunit beta): involved in, IDA PMID:31112131
- PRKACA (protein kinase cAMP-activated catalytic subunit alpha): involved in, IDA PMID:31112131
- SEC13 (SEC13 homolog, nuclear pore and COPII component): involved in, NAS PMID:23723238
- AKT1S1 (AKT1 substrate 1): involved in, IDA PMID:17386266; IDA PMID:17510057; IDA PMID:18372248; IDA PMID:29236692; 1 more
- WDR59 (WD repeat domain 59): involved in, NAS PMID:23723238
- RNF152 (ring finger protein 152): involved in, IMP PMID:25936802; IDA PMID:30514904; IEA; IBA
- TULP3 (TUB like protein 3): involved in, ISS; IEA
- ATXN3 (ataxin 3): involved in, IDA PMID:33157014; IBA

Complexes and other annotated entities (6):
- KICSTOR complex: involved in, IMP PMID:28199306
- GATOR1 complex: involved in, NAS PMID:23723238
- CASTOR1 arginine-sensing complex: involved in, IDA PMID:26972053
- CASTOR1-CASTOR2 arginine binding complex: involved in, IDA PMID:26972053
- piR-55490: involved in, IMP PMID:26408181
- GATOR2 complex: involved in, NAS PMID:23723238
